Organism: Homo sapiens
Source: miEAA, NPInter mature

microRNAs (48):
hsa-miR-105-3p, hsa-miR-1256, hsa-miR-1271-5p, hsa-miR-1279, hsa-miR-1288-3p, hsa-miR-151a-3p, hsa-miR-182-3p, hsa-miR-203a-3p, hsa-miR-208a-3p, hsa-miR-208b-3p, hsa-miR-302c-3p, hsa-miR-3065-3p, hsa-miR-30a-3p, hsa-miR-30b-3p, hsa-miR-30c-1-3p, hsa-miR-30d-3p, hsa-miR-30e-3p, hsa-miR-31-3p, hsa-miR-3119, hsa-miR-33a-3p, hsa-miR-33b-3p, hsa-miR-361-3p, hsa-miR-373-3p, hsa-miR-4287, hsa-miR-4307,
hsa-miR-4328, hsa-miR-450b-3p, hsa-miR-452-3p, hsa-miR-495-3p, hsa-miR-499a-3p, hsa-miR-509-3-5p, hsa-miR-513a-3p, hsa-miR-548a-5p, hsa-miR-548g-3p, hsa-miR-548t-5p, hsa-miR-548u, hsa-miR-569, hsa-miR-590-3p, hsa-miR-607, hsa-miR-616-3p, hsa-miR-629-3p, hsa-miR-642a-5p, hsa-miR-664a-3p, hsa-miR-7-1-3p, hsa-miR-7-2-3p, hsa-miR-891a-5p, hsa-miR-93-3p, hsa-miR-96-3p

microRNA set: PPP3CA
